Gene group: Defensins, alpha (DEFA)
Species: Homo sapiens
Database: HGNC gene groups
Description: Alpha defensins are a family of mammalian defensin peptides.  Defensins are 2-6 kDa, cationic, microbicidal peptides active against many Gram-negative and Gram-positive bacteria, fungi, and enveloped viruses, containing three pairs of intramolecular disulfide bonds. On the basis of their size and pattern of disulfide bonding, mammalian defensins are classified into alpha, beta and theta categories. Alpha-defensins, which have been identified in humans, monkeys and several rodent species, are particularly abundant in neutrophils, certain macrophage populations and Paneth cells of the small intestine.
Identifier: HGNC group 502
Parent terms: subgroup of Defensins

Members (12):
- DEFA1 (defensin alpha 1)
- DEFA10P (defensin alpha 10, pseudogene)
- DEFA11P (defensin alpha 11, pseudogene)
- DEFA1A3 (defensin alpha 1 and alpha 3, variable copy number locus)
- DEFA1B (defensin alpha 1B)
- DEFA3 (defensin alpha 3)
- DEFA4 (defensin alpha 4)
- DEFA5 (defensin alpha 5)
- DEFA6 (defensin alpha 6)
- DEFA7P (defensin alpha 7, pseudogene)
- DEFA8P (defensin alpha 8, pseudogene)
- DEFA9P (defensin alpha 9, pseudogene)
